GO term: regulation of establishment of protein localization
Species: Mus musculus
Database: Gene Ontology annotations
Description: Any process that modulates the frequency, rate or extent of the directed movement of a protein to a specific location.
Identifier: GO:0070201
Synonyms: regulation of establishment of protein localisation
Parent terms: is a regulation of protein localization
Regulates: regulates establishment of protein localization
Child terms with annotated genes: regulation of protein transport (542); regulation of establishment of protein localization to chromosome (7); regulation of protein targeting (41); negative regulation of establishment of protein localization (160); positive regulation of establishment of protein localization (348)
Aspect: biological process
Further genes annotated only to more specific terms: 590
Evidence codes: IDA direct assay; IEA electronic annotation; IMP mutant phenotype; ISO sequence orthology

Genes annotated directly (12):
- Cep192 (centrosomal protein 192): acts upstream of or within, ISO PMID:18207742
- Hdac6 (histone deacetylase 6): acts upstream of or within, IMP PMID:22792322
- Ooep (oocyte expressed protein): involved in, IMP PMID:29955025
- Trim50 (tripartite motif-containing 50): acts upstream of or within, IDA PMID:22792322
- Kif20b (kinesin family member 20B): acts upstream of or within, IDA PMID:23864681
- Epb41l5 (erythrocyte membrane protein band 4.1 like 5): acts upstream of or within, IDA PMID:18794329
- Snap25 (synaptosomal-associated protein 25): acts upstream of or within, IMP (regulates establishment of protein localization) PMID:23395379 | involved in, IEA
- Nedd1 (neural precursor cell expressed, developmentally down-regulated gene 1): acts upstream of or within, ISO PMID:18207742
- Nsd2 (nuclear receptor binding SET domain protein 2): acts upstream of or within, IMP PMID:23241889
- 2700049A03Rik (RIKEN cDNA 2700049A03 gene): acts upstream of or within, ISO PMID:24421332
- Cep290 (centrosomal protein 290): acts upstream of or within, ISO PMID:24421332
- Ctsd (cathepsin D): involved in, IEA; ISO
